# GATOR1 complex

Organism: Candida dubliniensis CD36
Source: Gene Ontology annotations
Aspect: cellular component
Evidence codes: IEA electronic annotation

A GTPase-activating protein (GAP) complex that regulates TORC1 signaling by interacting with the Rag GTPase. In human, the GATOR1 complex consists of DEPDC5, NPRL2, and NPRL3. In S. cerevisiae, this complex is referred to as SEACIT and contains the Iml1p, Npr2p, and Npr3p proteins.

Genes annotated directly (1):
- CD36_26130 (uncharacterized protein): part of, IEA

Identifier: GO:1990130
Synonyms: IML1 complex; SEACIT complex
Parent terms: is a protein-containing complex; part of Seh1-associated complex
